GO term: beta-N-acetylglucosaminidase activity
Species: Pseudomonas aeruginosa PAO1
Database: Gene Ontology annotations
Description: Catalysis of the hydrolysis of terminal non-reducing N-acetyl-D-glucosamine residues in N-acetyl-beta-D-glucosaminides.
Identifier: GO:0016231
Parent terms: is a beta-N-acetylhexosaminidase activity
Aspect: molecular function
Evidence codes: IBA biological aspect of ancestor

Genes annotated directly (1):
- nagZ (beta-hexosaminidase): enables, IBA
